Organism: Homo sapiens
Source: miEAA, GO Annotations indirect mature

microRNAs (10):
- hsa-miR-4263
- hsa-miR-576-5p
- hsa-miR-1226-3p
- hsa-miR-140-3p
- hsa-miR-6832-3p
- hsa-miR-148b-3p
- hsa-miR-26b-5p
- hsa-miR-4640-3p
- hsa-miR-296-3p
- hsa-miR-4735-5p

microRNA set: central nervous system maturation (GO:0021626)
